Iron Homeostasis(Mus musculus)
Mus musculus (genes given as human orthologs), Harmonizome dataset WikiPathways Pathways 2014

Link: http://www.wikipathways.org/instance/WP1596_r72018
Set type: pathway

Genes (12):
IREB2 FTL IL6R HFE HJV IL1A IL6 TFR2 TNF TF FTH1 SLC40A1
